Organism: Homo sapiens
Source: Harmonizome dataset GeneSigDB Published Gene Signatures
Set type: PubMedID
Association: gene-PubMedID associations by PubMedID of publication reporting gene signature
Measurement: association by data aggregation

Genes (16):
RAB21, IL13RA1, MFAP2, LRBA, STAT1, RAB5C, MYO1C, PPFIA1, PRIM2, RAB31, INPP4B, IRF4, ST6GAL1, ESR1, PPFIA4, TRIM33

Set: 19930681-Table2-3
Study: PMID:19930681
Link: http://genesigdb.org/genesigdb/signaturedetail.jsp?signatureId=19930681-Table2-3
